Organism: Rattus norvegicus
Source: Rat Genome Database disease ontology annotations
Evidence codes: ISO sequence orthology; ISS sequence or structural similarity

Genes annotated directly (6):
- Acad9 (acyl-CoA dehydrogenase family, member 9): ISO from OMIM; ISO from ClinVar PMID:16199547; ISO from CTD PMID:21057504; 1 more
- Cc2d2a (coiled-coil and C2 domain containing 2A): ISO from ClinVar PMID:19777577
- Cep290 (centrosomal protein 290): ISO from ClinVar PMID:16909394
- Cplane1 (ciliogenesis and planar polarity effector complex subunit 1): ISO from ClinVar PMID:20301500; ISO from ClinVar PMID:22425360; ISO from ClinVar PMID:22693042
- Mybpc3 (myosin binding protein C3): ISO from ClinVar PMID:11499718
- Pex6 (peroxisomal biogenesis factor 6): ISO from ClinVar PMID:15542397

Disease: nuclear type mitochondrial complex I deficiency 20
A nuclear type mitochondrial complex I deficiency characterized by infantile onset of acute metabolic acidosis, hypertrophic cardiomyopathy, and muscle weakness associated with deficiency of mitochondrial complex I activity in muscle, liver, and fibroblasts that has material basis in homozygous or compound heterozygous mutation in the ACAD9 gene on chromosome 3q21.3.
Identifier: DOID:0112072
Synonyms: ACAD9 deficiency; ACAD9-RELATED CONDITION; ACAD9-RELATED DISORDERS; Acyl-CoA dehydrogenase 9 deficiency; deficiency of acyl-CoA dehydrogenase family, member 9; MC1DN20
Parent terms: is a autosomal recessive disease; is a nuclear type mitochondrial complex I deficiency; is a hypertrophic cardiomyopathy; is a Acidoses; is a Muscle Weakness; is a amino acid metabolic disorder
